Organism: Dictyostelium discoideum
Source: Gene Ontology annotations
Aspect: molecular function
Evidence codes: IBA biological aspect of ancestor; IEA electronic annotation

Genes annotated directly (3):
- DDB_G0283099 (HEAT repeat-containing protein): enables, IEA
- DDB_G0274275 (hypothetical protein): enables, IEA
- DDB_G0282689 (hypothetical protein): enables, IBA

GO term: cohesin loader activity
Facilitating a conformational change to load a cohesin complex around sister chromatids.
Identifier: GO:0061775
Synonyms: cohesin loading activity
Parent terms: is a catalytic activity, acting on DNA
